GO term: protein prenyltransferase activity
Species: Danio rerio
Database: Gene Ontology annotations
Description: Catalysis of the covalent addition of an isoprenoid group such as a farnesyl or geranylgeranyl group via thioether linkages to a cysteine residue in a protein.
Identifier: GO:0008318
Parent terms: is a prenyltransferase activity; is a catalytic activity, acting on a protein
Child terms with annotated genes: protein geranylgeranyltransferase activity (2)
Aspect: molecular function
Evidence codes: IEA electronic annotation

Genes annotated directly (2):
- ptar1 (protein prenyltransferase alpha subunit repeat containing 1): enables, IEA
- rabggta (Rab geranylgeranyltransferase subunit alpha): enables, IEA
